Organism: Homo sapiens
Source: ChEA3 tissue library, muscle
Content: genes co-expressed with the factor in samples of this tissue

Co-expressed genes (300):
BARX1, CYP26A1, SERPINB9, EFNA3, EPO, PLPPR5, GAD1, HTR1E, FOXP4, FOXA3, MCHR1, UNC5A, SLC2A1, DDX41, ESPN, TLX1, KIF5C, ISM2, TUBB2B, KCNQ2, ENTREP2, NYAP1, PHF21B, RCOR2, PABPC1L2B,
FIGNL2, HILPDA, RAB20, EFNA2, RP11-361A23.2, SP6, BNIP3P9, TMEFF1, SEMA4B, CBX2, F2RL1, KIF26A, SALL3, HIC2, GABRD, SULT4A1, DSG2, DLG4, IGLON5, GZMM, SINHCAF, NUDT10, SALL4, ELFN1, C2orf72,
FZD10, TMEM88, DISP3, KRT19, CHSY1, HMX1, ALOX15, BBC3, EFNA4, AC009014.3, VN1R46P, DDIT4, GUCA1A, C8orf58, PFKFB4, GALNT8, SYNDIG1L, LEMD1, UNC5C, PHF24, LIN28A, ATP5PBP4, TVP23C-CDRT4, DSC2, CCKBR,
SLC7A3, NUAK2, LRFN2, LHX1, CXCR4, GRIN3B, TRIM71, LPAR2, KDM2B, ATF3, HOXB8, ZNF697, MDFI, MEX3A, TGIF2, ALX1, CNMD, TOMM20, LAPTM4BP2, KDR, GNG8, FREM1, EVX2, NMB, VANGL2,
PHB1P17, EFNB1, ECEL1P1, DMRTC1B, COX6CP7, LIMD2, CELSR3, ADCY8, VPS37D, KHDRBS1, MACROH2A2, ZCCHC3, NHLH2, LYN, CCNB1IP1, HOXD12, SEMA3F, MSANTD3-TMEFF1, SELENOV, CMTM3, FBN3, CCDC92B, WDR86, GRIN2D, HOXD11,
PDZD4, CHRNA3, ARID3A, ASIC2, RP11-478H13.4, LTB, SHC2, RP11-393K19.1, RP11-328P23.2, KCNMB4, PCDHB15, ETV3, ZIC3, RYBP, MTA3, SLC39A2, CDC42BPG, YY1P2, PBX2, PRTG, ZNF395, PATZ1, C20orf96, PRR35, CRB2,
PELI1, ARHGEF16, IGDCC3, MAD2L2, H3-3B, ARID3B, RAB38, C2CD4C, HNRNPA1, NDRG1, BMF, DMRTC1, EIF3E, HSP90B1, INSIG2, EFNA1, CENPVL1, RP11-141O19.1, CPXM1, APBA2, PSD2, SLC27A3, ARL5B, RPRM, JPH3,
GFRA3, IGF2BP1, GDAP1L1, CCDC33, GULP1, DLL3, RNMT, SLC2A3, SOX14, NELFA, CYCSP8, ISYNA1, HAPLN4, SYNGAP1, MDK, ISL1, DNMT3B, PAX2, MXI1, E2F5, LRRC75B, MGAT3, BEND5, WDR45B, RPS6KA1,
C19orf67, RAC3, RP11-56B16.2, RPP25, FAM163B, AP000344.4, MAML3, HDAC3, B4GALNT4, DUSP15, PRAC2, SH3BP1, MARCKSL1, FBL, SSBP3, LIN28B, CRHBP, NINL, NDNF, SSC4D, SPINDOC, SORD, SOX4, HAND1, LLNLF-173C4.2,
AC009133.22, STRA6, KDM5B, SEPTIN3, MTFP1, TCF7L1, SULT1C4, CTBP2P3, EPOP, NEFL, FAM163A, SLC25A6, HNRNPA0, MAP3K1, AFAP1L2, PTPRN, RNF44, RSPO4, NRG3, LEF1, NHSL3, SEPTIN6, TYRO3, FEV, NUDT11,
GPR143, CERS4, VGLL4, SRC, CDX2, PRMT2IP, ASGR1, RNF2, PLPPR3, ITM2C, KISS1R, LLGL1, CTD-2105E13.6, UNC119, ERF, FSCN1, BLMH, CREB3L4, MRPL50P1, OR6K6, MPP2, FOXI3, AGBL5, REN, SMO,
NTRK2, NXPH2, ZSCAN10, MAST1, DACT1, LINGO1, PRAC1, NUTM2F, SLC8A2, GATA3, RAI1, RALGDS, XRCC1, FAM89A, DIO3, AL034550.1, IGFBP2, LHX8, ZDHHC22, HSD17B14, AC010740.1, CTBP2, FGFR2, MMP28, CEP57

Transcription factor: BHLHE23 (basic helix-loop-helix family member e23)
